Mouse 69 Sst
Mus musculus, Enrichr library Allen Brain Atlas 10x scRNA 2021

Set type: marker genes of a cell type
Resource: https://portal.brain-map.org/

Up-regulated or higher (22):
- Igfbp3 (insulin-like growth factor binding protein 3)
- Gm28175 (predicted gene 28175)
- Retreg1 (reticulophagy regulator 1)
- Sh3kbp1 (SH3-domain kinase binding protein 1)
- Ifitm10 (interferon induced transmembrane protein 10)
- Cyfip1 (cytoplasmic FMR1 interacting protein 1)
- Shroom2 (shroom family member 2)
- Lurap1l (leucine rich adaptor protein 1-like)
- BC030500 (cDNA sequence BC030500)
- Daam1 (dishevelled associated activator of morphogenesis 1)
- Gm16083 (predicted gene 16083)
- Gm40841 (predicted gene, 40841)
- Fat1 (FAT atypical cadherin 1)
- Ell2 (elongation factor for RNA polymerase II 2)
- Cdh7 (cadherin 7, type 2)
- Sirt3 (sirtuin 3)
- Adcyap1r1 (adenylate cyclase activating polypeptide 1 receptor 1)
- Fez1 (fasciculation and elongation protein zeta 1)
- Ap4s1 (adaptor-related protein complex AP-4, sigma 1)
- Rfxap (regulatory factor X-associated protein)
- Sfxn1 (sideroflexin 1)
- Timm9 (translocase of inner mitochondrial membrane 9)

Down-regulated or lower (16):
- Adgrb3 (adhesion G protein-coupled receptor B3)
- Apba1 (amyloid beta precursor protein binding family A member 1)
- Arhgef9 (CDC42 guanine nucleotide exchange factor 9)
- Atp8a1 (ATPase phospholipid transporting 8A1)
- Baiap2 (brain-specific angiogenesis inhibitor 1-associated protein 2)
- Cadm1 (cell adhesion molecule 1)
- Csmd3 (CUB and Sushi multiple domains 3)
- Fry (FRY microtubule binding protein)
- Gabra2 (gamma-aminobutyric acid type A receptor subunit alpha 2)
- Hivep3 (human immunodeficiency virus type I enhancer binding protein 3)
- Lrrtm4 (leucine rich repeat transmembrane neuronal 4)
- Mdga2 (MAM domain containing glycosylphosphatidylinositol anchor 2)
- Mt3 (metallothionein 3)
- Psd3 (pleckstrin and Sec7 domain containing 3)
- Slit3 (slit guidance ligand 3)
- Snca (synuclein, alpha)
